HMGB3 (Homo sapiens): relations recorded in MSigDB transcription factor motif sets

HMGB3 has its expression controlled by ESR1; ESRRA; IRF7; MAF; PTF1A; SF1; YY1.